bile acid-gated sodium channel activity
Sus scrofa, Gene Ontology annotations

Enables the transmembrane transfer of a sodium ion by a channel that opens when bile acid has been bound by the channel complex or one of its constituent parts.

Identifier: GO:0160228
Parent terms: is a sodium channel activity
Aspect: molecular function
Evidence codes: IEA electronic annotation

Genes annotated directly (1):
- ASIC5 (acid sensing ion channel subunit family member 5): enables, IEA
